# cfa-miR-328

Organism: Canis lupus familiaris
Source: miRDB v6.0
Method: targets predicted by MirTarget, scored from 50 to 100; a score above 80 is most likely real

Predicted targets, score 80 to 90 (10):
- FAXC (failed axon connections homolog, metaxin like GST domain containing)
- SETDB2 (SET domain bifurcated histone lysine methyltransferase 2)
- ADNP (activity dependent neuroprotector homeobox)
- PKD1 (polycystin 1, transient receptor potential channel interacting)
- DDB2 (damage specific DNA binding protein 2)
- PRSS57 (serine protease 57)
- ULK2 (unc-51 like autophagy activating kinase 2)
- MIB1 (MIB E3 ubiquitin protein ligase 1)
- TRIL (TLR4 interactor with leucine rich repeats)
- USP54 (ubiquitin specific peptidase 54)

Predicted targets, score 90 to 100 (1):
PLAG1

Transcript models since retired from RefSeq, score 80 or more (32):
- XM_014120965
- XM_005631266
- XM_005619024
- XM_005625690
- XM_005634545
- XM_005633868
- XM_014112899
- XM_005627483
- XM_005625693
- XM_005625691
- XM_014120968
- XM_542822
- XM_014112902
- XM_547724
- XM_014117685
- XM_014118169
- XM_014112903
- XM_014114466
- XM_014112347
- XM_014109277
- XM_014120964
- XM_014108067
- XM_540397
- XM_014112904
- XM_005633870
- XM_014122736
- XM_005625694
- XM_005633302
- XM_005631269
- XM_014117248
- XM_005635178
- XM_005616822
